Organism: Homo sapiens
Source: MSigDB 2026.2.Hs, GO biological process

Members (70):
APC, APC2, ASCL1, CHD3, CHD4, DHH, DKK1, DLL1, EOMES, ESRP1, EYA2, FGF2, FOXA2, FOXI3, FZD7, GATAD2A, GATAD2B, GSC, HDAC1, HDAC2, HOXA11, IHH, ISL1, ISL2, LMO4,
MBD3, MESP1, MGA, MIR125A, MNX1, MTA1, MTA2, MTA3, MYL2, MYT1L, NANOG, NRP1, OLIG2, PAX2, POU3F2, POU4F1, POU5F1, PRDM12, RBBP4, RBBP7, RBPJ, SERTM2, SHH, SIX2, SMAD4,
SOX17, SOX2, SOX9, SPTBN4, TBR1, TBX1, TBX10, TBX15, TBX18, TBX19, TBX2, TBX20, TBX21, TBX22, TBX3, TBX4, TBX5, TBX6, TBXT, WNT3A

Gene set: GOBP_CELL_FATE_SPECIFICATION
cell fate specification
Exact source: GO:0001708
